pH reduction
Arabidopsis thaliana, Gene Ontology annotations

Any process that reduces the internal pH of an organism, part of an organism or a cell, corresponding to an increase in hydrogen ion concentration.

Identifier: GO:0045851
Synonyms: acidification
Parent terms: is a regulation of pH
Aspect: biological process
Evidence codes: IDA direct assay

Genes annotated directly (1):
- PSY1R (Leucine-rich receptor-like protein kinase family protein): acts upstream of or within, IDA PMID:25267325
